# PMC6547541-13059 2019 1713 MOESM2 ESM.xlsx-Betw DN-Unnamed 45

Organism: Homo sapiens
Source: Enrichr library Rummagene signatures
Set type: gene sets mined from supplementary tables of open-access papers
Resource: https://rummagene.com/

Labelled down (124):
CAVIN1, FKBP8, GATA2, GRIN2A, HAP1, HEXIM1, HEYL, IFITM1, IFITM3, INSM1, IRAK1, IRF7, JUN, JUP, KARS1, LDHA, LMNA, LMO4, LSM14A, MAP3K5, MECP2, MED1, MED12, MGP, MMP2,
MNT, MORF4L2, MRTFA, MTA2, MYO1C, NEK4, NEUROD1, NFE2L2, NFKBIL1, NME1-NME2, NME2, NME2P1, NOTCH3, NR1H2, OLFM1, PAWR, PBX1, PGD, PIEZO1, PIM1, PINK1, PKHD1, PLA2G10, PLCB4, POLD4,
POLR2H, PPRC1, PRKAR1A, PRKRA, PRSS1, PRSS2, PRSS3, PRSS3P2, PSMB10, PSMD2, PSMD3, PTRH2, RAB27A, RALA, RASD1, RBM14, RBM14-RBM4, RBM15B, RELA, RNF40, RUVBL2, S1PR3, SAFB, SAFB2, SAV1,
SELENOT, SEMA3E, SEPHS2, SHROOM3, SIRT7, SIX2, SKP1, SLC4A2, SLC6A17, SLC9A1, SMAD1, SMAD6, SMARCC1, SNCA, SNX6, SOD2, SPPL3, SUPT4H1, SYT13, TADA3, TAF6, TAGLN3, TAPBP, TCF3, THOC5,
TICAM1, TM9SF1, TNIP1, TRADD, TRAF7, TRIM25, TRIM26, TRIM32, TRIM38, TRIM9, TRPV4, TTLL3, TUBB4A, USP16, XRCC6, YAP1, YLPM1, YTHDF2, YWHAQ, ZBTB42, ZBTB7A, ZC3H12A, ZNF205, ZNF710

Study: PMC6547541
